GO term: regulation of cytokine production involved in immune response
Species: Danio rerio
Database: Gene Ontology annotations
Description: Any process that modulates the frequency, rate, or extent of cytokine production that contributes to an immune response.
Identifier: GO:0002718
Parent terms: is a regulation of cytokine production; is a regulation of production of molecular mediator of immune response
Regulates: regulates cytokine production involved in immune response
Child terms with annotated genes: positive regulation of cytokine production involved in immune response (1)
Aspect: biological process
Evidence codes: IMP mutant phenotype

Genes annotated directly (1):
- ly96 (lymphocyte antigen 96): acts upstream of or within, IMP PMID:33472906

Further genes annotated to more specific terms (1):
- zgc:153759 (zgc:153759)
